Relations of Homo sapiens IGHG3 in curated interaction databases, through Pathway Commons

IGHG3 interacts with ALDH2 (IntAct) [PMID 28514442]; ALDH3A1 (IntAct) [PMID 28514442]; CA8 (IntAct) [PMID 28514442]; CFTR (IntAct) [PMID 29924966]; IKBKG (IntAct) [PMID 14743216]; RAD51AP1 (IntAct) [PMID 28514442]; S100A4 (IntAct) [PMID 26496610]; SKA1 (IntAct) [PMID 26496610]; SNX27 (IntAct) [PMID 28514442].
IGHG3 is in a complex with IGKC (IntAct) [PMID 14681455, 20176268]; IGLC1 (IntAct) [PMID 14681455, 20176268]; IGLC2 (IntAct) [PMID 14681455, 20176268]; IGLC3 (IntAct) [PMID 14681455, 20176268]; IGLC6 (IntAct) [PMID 14681455, 20176268]; IGLC7 (IntAct) [PMID 14681455, 20176268].